Organism: Homo sapiens
Source: MSigDB 2026.2.Hs, GO biological process

Members (57):
- ADRB2 (adrenoceptor beta 2)
- ALOX12 (arachidonate 12-lipoxygenase, 12S type)
- AMBRA1 (autophagy and beclin 1 regulator 1)
- APOH (apolipoprotein H)
- ATP5IF1 (ATP synthase inhibitory factor subunit 1)
- BAG3 (BAG cochaperone 3)
- BMP7 (bone morphogenetic protein 7)
- CFLAR (CASP8 and FADD like apoptosis regulator)
- DAG1 (dystroglycan 1)
- DIPK2A (divergent protein kinase domain 2A)
- DNMT1 (DNA methyltransferase 1)
- EDN1 (endothelin 1)
- ESR1 (estrogen receptor 1)
- GATA4 (GATA binding protein 4)
- GPR35 (G protein-coupled receptor 35)
- GRIA4 (glutamate ionotropic receptor AMPA type subunit 4)
- HAND2 (heart and neural crest derivatives expressed 2)
- HSP90AA1 (heat shock protein 90 alpha family class A member 1)
- HSPB6 (heat shock protein family B (small) member 6)
- IGF1 (insulin like growth factor 1)
- JAK2 (Janus kinase 2)
- LAMA1 (laminin subunit alpha 1)
- LARGE1 (LARGE xylosyl- and glucuronyltransferase 1)
- LRP6 (LDL receptor related protein 6)
- LYPD3 (LY6/PLAUR domain containing 3)
- MAP2K5 (mitogen-activated protein kinase kinase 5)
- MAPK7 (mitogen-activated protein kinase 7)
- MDK (midkine)
- MIR106B (microRNA 106b)
- MIR133A1 (microRNA 133a-1)
- MIR138-1 (microRNA 138-1)
- MIR145 (microRNA 145)
- MIR17 (microRNA 17)
- MIR199A1 (microRNA 199a-1)
- MIR19A (microRNA 19a)
- MIR19B1 (microRNA 19b-1)
- MIR20A (microRNA 20a)
- MIR21 (microRNA 21)
- MIR210 (microRNA 210)
- MIR24-1 (microRNA 24-1)
- MIR30E (microRNA 30e)
- MIR92A1 (microRNA 92a-1)
- NACA (nascent polypeptide associated complex subunit alpha)
- NFE2L2 (NFE2 like bZIP transcription factor 2)
- NKX2-5 (NK2 homeobox 5)
- NOL3 (nucleolar protein 3)
- NOTCH1 (notch receptor 1)
- NRG1 (neuregulin 1)
- NUPR1 (nuclear protein 1, transcriptional regulator)
- PAX8 (paired box 8)
- PDPK1 (3-phosphoinositide dependent protein kinase 1)
- PPP1R10 (protein phosphatase 1 regulatory subunit 10)
- SIRT4 (sirtuin 4)
- SIRT5 (sirtuin 5)
- SLC7A5 (solute carrier family 7 member 5)
- STUB1 (STIP1 homology and U-box containing protein 1)
- ZC3H12A (zinc finger CCCH-type containing 12A)

Gene list: GOBP_NEGATIVE_REGULATION_OF_MUSCLE_CELL_APOPTOTIC_PROCESS
negative regulation of muscle cell apoptotic process
Exact source: GO:0010656
